Regulator (lncRNA or gene): FEZF1-AS1 (FEZF1 antisense RNA 1)
Species: Homo sapiens
Database: LncTarD

Positively regulated targets (13):
- HES1 (hes family bHLH transcription factor 1): Prostate cancer, cell proliferation(+);cell metastasis(+);cell migration(+);cell invasion(+);apoptosis process(-); PMID 31298365
- FEZF1 (FEZ family zinc finger 1): Pancreatic ductal adenocarcinoma, ceRNA(miR-506), cancer progression(+); Colon cancer, cell proliferation(+);cell migration(+); Posterior capsule opacification, cell proliferation(+);cell invasion(+); PMID 29348628, 26848625, 31281667
- AKT3 (AKT serine/threonine kinase 3): Multiple myeloma, ceRNA(miR-610), cell proliferation(+); PMID 29864963
- NOTCH1 (notch receptor 1): Lung non-small cell carcinoma, ceRNA(miR-34a), cell migration(+);cell invasion(+); Prostate cancer, cell proliferation(+);cell metastasis(+);cell migration(+);cell invasion(+);apoptosis process(-); PMID 32349744, 31298365
- STAT3 (signal transducer and activator of transcription 3): Ovarian cancer, phosphorylation, cell proliferation(+);apoptosis process(-);JAK/STAT signaling pathway(+); PMID 30416194
- PKM (pyruvate kinase M1/2): Colorectal cancer, interact with protein, STAT3 signaling pathway(+);cell proliferation(+);cell metastasis(+); PMID 29914894
- OTX1 (orthodenticle homeobox 1): Colorectal cancer, epithelial to mesenchymal transition(+); PMID 31270006
- SOX4 (SRY-box transcription factor 4): Ovarian cancer, ceRNA(miR-130a-5p), cancer progression(+);cell migration(+);cell proliferation(+);cell invasion(-);apoptosis process(-); PMID 32135030
- NOB1 (NIN1 (RPN12) binding protein 1 homolog): Glioblastoma, ceRNA(miR-363-3p), cancer progression(+); PMID 34530115
- HMGA2 (high mobility group AT-hook 2): Gastric cancer, ceRNA(miR-363-3p), cell proliferation(+);cell migration(+);cell invasion(+);cell viability(+); PMID 32638620
- NT5E (5'-nucleotidase ecto): Colorectal cancer, ceRNA(miR-[0-9]0a-5p), cell proliferation(+);cell migration(+); PMID 31270006
- ATG5 (autophagy related 5): Gastric cancer, cell proliferation(+);cell autophagy(-); PMID 34790665
- ITGA11 (integrin subunit alpha 11): Non-small cell lung cancer, ceRNA(miR-516b-5p), cancer progression(+);cell proliferation(+);cell invasion(+); PMID 33174014

Negatively regulated targets (3):
- CDH1 (cadherin 1): Non-small cell lung cancer, histone modification, epithelial to mesenchymal transition(+); PMID 28858731
- miR-196a: Oral squamous cell carcinoma, sponge, cell proliferation(+); PMID 31378890
- MIR4443 (microRNA 4443): Hepatocellular carcinoma, sponge, cell proliferation(+);cell migration(+);cell invasion(+); PMID 30365146

Targets reported both ways (1):
- CDKN1A (cyclin dependent kinase inhibitor 1A): Gastric cancer, histone modification, cell proliferation(+); Prostate cancer, cell proliferation(+);cell metastasis(+);cell migration(+);cell invasion(+);apoptosis process(-); PMID 28209170, 31298365

Targets, other relation (2):
- EZH2 (enhancer of zeste 2 polycomb repressive complex 2 subunit): Non-small cell lung cancer, interact with protein, epithelial to mesenchymal transition(+); PMID 28858731
- KDM1A (lysine demethylase 1A): Non-small cell lung cancer, interact with protein, epithelial to mesenchymal transition(+); Gastric cancer, interact with protein, cell proliferation(+); PMID 28858731, 28209170
